Disease: retinitis pigmentosa 66
Species: Xenopus tropicalis
Database: Alliance of Genome Resources disease annotations
Description: A retinitis pigmentosa that has material basis in mutation in the RBP3 gene on chromosome 10q11.
Identifier: DOID:0110393
Synonyms: RBP3-RELATED DISORDERS; RP66
Parent terms: is a retinitis pigmentosa
Evidence codes: IEA electronic annotation

Associated genes (1):
- rbp3 (retinol binding protein 3): implicated via orthology, IEA based on RBP3 (Hsa)
